# Periodontitis (CDC/AAP)

Organism: Homo sapiens
Source: Harmonizome dataset GWAS Catalog SNP-Phenotype Associations
Set type: phenotype
Association: gene-phenotype associations by manual GWAS curation
Measurement: genetic association by data aggregation from genome-wide association and other genetic association studies

Genes (15):
- WDR73 (WD repeat domain 73)
- IGF2R (insulin like growth factor 2 receptor)
- TIMP2 (TIMP metallopeptidase inhibitor 2)
- CSMD1 (CUB and Sushi multiple domains 1)
- PARP15 (poly(ADP-ribose) polymerase family member 15)
- ACTN2 (actinin alpha 2)
- LOC101927025
- ETNK2 (ethanolamine kinase 2)
- ERGIC1 (endoplasmic reticulum-golgi intermediate compartment 1)
- LRP1B (LDL receptor related protein 1B)
- KDM4B (lysine demethylase 4B)
- GPN1 (GPN-loop GTPase 1)
- LOC101927661 (uncharacterized LOC101927661)
- HLA-DOA (major histocompatibility complex, class II, DO alpha)
- ITGA8 (integrin subunit alpha 8)

Link: https://www.ebi.ac.uk/gwas/search?query=Periodontitis (CDC/AAP)
